purine ribonucleoside monophosphate biosynthetic process
Candidozyma auris, Gene Ontology annotations

The chemical reactions and pathways resulting in the formation of purine ribonucleoside monophosphate, a compound consisting of a purine base linked to a ribose sugar esterified with phosphate on the sugar.

Identifier: GO:0009168
Synonyms: purine ribonucleoside monophosphate anabolism; purine ribonucleoside monophosphate biosynthesis; purine ribonucleoside monophosphate formation; purine ribonucleoside monophosphate synthesis
Parent terms: is a purine nucleoside monophosphate biosynthetic process; is a ribonucleoside monophosphate biosynthetic process; is a purine ribonucleoside monophosphate metabolic process
Child terms with annotated genes: AMP biosynthetic process (3); GMP biosynthetic process (1); IMP biosynthetic process (10)
Aspect: biological process
Evidence codes: IEA electronic annotation

Genes annotated directly: acts upstream of or within, IEA (5):
B9J08_004289 B9J08_005078 CJI97_000319 CJI97_004351 CJI97_005163

Further genes annotated to more specific terms (12):
B9J08_003951, CJI97_004071, B9J08_000800, CJI97_005609, B9J08_001606, B9J08_001850, B9J08_001975, CJI97_001704, B9J08_003860, CJI97_002160, CJI97_002826, B9J08_004225
